PRICKLE2-DT
Homo sapiens, Enrichr library lncHUB lncRNA Co-Expression

Set type: genes whose expression correlates most with the named gene across public RNA-seq samples
Resource: https://amp.pharm.mssm.edu/lnchub/

Genes (100):
- ADAM28 (ADAM metallopeptidase domain 28)
- ADAMTS19 (ADAM metallopeptidase with thrombospondin type 1 motif 19)
- AKAP19 (A-kinase anchoring protein 19)
- ALDH18A1 (aldehyde dehydrogenase 18 family member A1)
- ANAPC4 (anaphase promoting complex subunit 4)
- APCDD1 (APC down-regulated 1)
- ARHGEF3 (Rho guanine nucleotide exchange factor 3)
- ASB12 (ankyrin repeat and SOCS box containing 12)
- ASCL5 (achaete-scute family bHLH transcription factor 5)
- ASRGL1 (asparaginase and isoaspartyl peptidase 1)
- B4GALT1 (beta-1,4-galactosyltransferase 1)
- BEX5 (brain expressed X-linked 5)
- CA8 (carbonic anhydrase 8 (inactive))
- CAPS (calcyphosine)
- CEACAM21 (CEA cell adhesion molecule 21)
- CITED4 (Cbp/p300 interacting transactivator with ED-rich tail 4)
- CMTM7 (CKLF like MARVEL transmembrane domain containing 7)
- DACT2 (dishevelled binding antagonist of beta catenin 2)
- DDOST (dolichyl-diphosphooligosaccharide--protein glycosyltransferase non-catalytic subunit)
- DLX5 (distal-less homeobox 5)
- DLX6 (distal-less homeobox 6)
- DNAJC10 (DnaJ heat shock protein family (Hsp40) member C10)
- DPM3 (dolichyl-phosphate mannosyltransferase subunit 3, regulatory)
- ELAPOR1 (endosome-lysosome associated apoptosis and autophagy regulator 1)
- ELP3 (elongator acetyltransferase complex subunit 3)
- EMID1 (EMI domain containing 1)
- EMX2 (empty spiracles homeobox 2)
- ENTPD3 (ectonucleoside triphosphate diphosphohydrolase 3)
- ERICH2 (glutamate rich 2)
- ERVMER34-1 (endogenous retrovirus group MER34 member 1, envelope)
- EYA2 (EYA transcriptional coactivator and phosphatase 2)
- FBLN1 (fibulin 1)
- FOXA2 (forkhead box A2)
- FZD10 (frizzled class receptor 10)
- GAD1 (glutamate decarboxylase 1)
- GALNT4 (polypeptide N-acetylgalactosaminyltransferase 4)
- GCNT1 (glucosaminyl (N-acetyl) transferase 1)
- GDF11 (growth differentiation factor 11)
- GDF5 (growth differentiation factor 5)
- GDF5-AS1 (GDF5 antisense RNA 1)
- GPCPD1 (glycerophosphocholine phosphodiesterase 1)
- GREM2 (gremlin 2, DAN family BMP antagonist)
- H3-3A (H3.3 histone A)
- HOXA11 (homeobox A11)
- HOXB5 (homeobox B5)
- HOXB6 (homeobox B6)
- HOXB8 (homeobox B8)
- IHH (Indian hedgehog signaling molecule)
- KIZ (kizuna centrosomal protein)
- LARGE2 (LARGE xylosyl- and glucuronyltransferase 2)
- LHFPL7 (LHFPL tetraspan subfamily member 7)
- LIMS3 (LIM zinc finger domain containing 3)
- LIMS4 (LIM zinc finger domain containing 4)
- MAP2K6 (mitogen-activated protein kinase kinase 6)
- MECOM (MDS1 and EVI1 complex locus)
- MMP26 (matrix metallopeptidase 26)
- MSX1 (msh homeobox 1)
- MSX2 (msh homeobox 2)
- MTMR8 (myotubularin related protein 8)
- NPAS3 (neuronal PAS domain protein 3)
- NTPCR (nucleoside-triphosphatase, cancer-related)
- NUDT17 (nudix hydrolase 17)
- OBP2B (odorant binding protein 2B)
- PGR (progesterone receptor)
- PIAS3 (protein inhibitor of activated STAT 3)
- PKDCC (protein kinase domain containing, cytoplasmic)
- PLA2G4A (phospholipase A2 group IVA)
- PLPP2 (phospholipid phosphatase 2)
- POC1B-GALNT4 (POC1B-GALNT4 readthrough)
- PORCN (porcupine O-acyltransferase)
- PPIB (peptidylprolyl isomerase B)
- RANGRF (RAN guanine nucleotide release factor)
- RASL11B (RAS like family 11 member B)
- RBP1 (retinol binding protein 1)
- REM2 (RRAD and GEM like GTPase 2)
- RHEX (regulator of hemoglobinization and erythroid cell expansion)
- RNF122 (ring finger protein 122)
- RNF183 (ring finger protein 183)
- SAMM50 (SAMM50 sorting and assembly machinery component)
- SFRP4 (secreted frizzled related protein 4)
- SLC25A35 (solute carrier family 25 member 35)
- SOX17 (SRY-box transcription factor 17)
- SP5 (Sp5 transcription factor)
- SPRY3 (sprouty RTK signaling antagonist 3)
- SSR2 (signal sequence receptor subunit 2)
- STK36 (serine/threonine kinase 36)
- STX18 (syntaxin 18)
- STXBP6 (syntaxin binding protein 6)
- TLE1 (TLE family member 1, transcriptional corepressor)
- TMEM101 (transmembrane protein 101)
- TMEM132A (transmembrane protein 132A)
- TMEM260 (transmembrane protein 260)
- TMEM9 (transmembrane protein 9)
- TRAF3IP2 (TRAF3 interacting protein 2)
- UBE2D2 (ubiquitin conjugating enzyme E2 D2)
- VMAC (vimentin type intermediate filament associated coiled-coil protein)
- WDR82 (WD repeat domain 82)
- WFDC2 (WAP four-disulfide core domain 2)
- WFS1 (wolframin ER transmembrane glycoprotein)
- ZNF516 (zinc finger protein 516)
